Organism: Homo sapiens
Source: ChEA3 tissue library, pancreas
Content: genes co-expressed with the factor in samples of this tissue

Co-expressed genes (300):
GTF2IP4, MYH10, DDX17, FNBP1L, ZNF618, CBX5, ZMYM3, CLASP1, PROX1, GLG1, LRP6, GTF2IP1, KDM5B, PTPRD, RTN4RL1, ZFYVE16, DPY19L3, TCAF1, DSP, CTNND2, CHD4, ZKSCAN1, RBFOX2, DCX, MAGED4B,
CELSR2, PCDHA10, SUGP2, VEZT, CDH10, SLC35E2B, ANKFY1, PCDHGB4, TIA1, NHSL1, SERINC5, ZNF260, CNOT1, TEAD1, IGSF10, PTPRT, KCNT2, ZNF532, CDH12, LARP4B, PRRC2B, ARID3A, CHD8, NLGN4X, GREB1,
NINL, AGPAT4, KDM3B, AFDN, KIAA1549, NR2C2, TRIM24, TP53BP1, IGF2BP1, ZMYM2, IGDCC4, LLGL1, SMARCA1, FRAS1, PTPRG, DYNC1LI2, KCND1, ENTPD4, HACD3, KDM4A, LRIG3, AMOT, MEGF10, USP9X, VANGL2,
C2CD5, CASK, TBC1D16, CTPS2, MEX3A, ROBO1, MED14, COL4A5, CLCN5, TMTC4, ACVR2B, PHF8, DNMT3A, SETD5, PCDHB2, GYG2, C5, BRSK1, CHD6, NEO1, EXOC7, PLEKHA8, SMARCAD1, DOP1B, IPO5P1,
AC104131.1, MRTFB, EFNB3, CHST9, LRRN1, GPR50, LRATD1, SEPTIN8, HIC2, ZKSCAN8, NAV2, LMBR1, NONO, PHC1, UNC13B, RCOR2, CXXC4, WSB1, ATF7IP, KCNH8, TBL1X, PBX2, KDM6A, FARP1, ADGRL2,
PCDHB5, SESN3, PUM1, TP53INP1, GCNT1, COL4A6, PLCG1, USP22, TENM3, GUCY1A2, POU3F4, MAGI1, PLPPR1, PXDN, ZNF608, KCTD12, PIK3C2A, HECTD4, LAMB1, SOX11, ZMYM4, LRCH2, MAGED1, IGSF3, NPEPPS,
SIM1, F7, FAM171A2, FLRT2, ACSS3, CAPRIN1, PLXNC1, ADGRA3, GFRA3, ADAM10, C2CD4C, CCDC8, DCAF7, IGDCC3, DCC, CBX2, NIPSNAP1, SALL2, FREM2, DCAF8, VTN, NF1, PHKA2, RALGAPB, LAMA1,
LMX1B, APPL2, MBTPS1, PCNX1, KIAA0753, CTNND1, SEPTIN2, GPC6, DCAF12L2, SBK1, CECR2, PCDHGA11, PRKAB2, AP1G1, NCAM1, CDH6, TDRD7, ARL5B, TENM4, BACE1, POMT2, DSC2, SERPINA11, CDH2, PTPRF,
CADM4, MMP16, DPP10, FBXW8, VWCE, FAM168A, PCDHA2, IGF2R, PCYOX1, UBFD1, SALL1, DPYSL5, KIAA1671, SP8, TMEM260, TMEM164, FAM120B, ELAPOR2, PANK3, PTPRS, P3H1, MED23, CAMK2N1, BMPR1A, FIGNL2,
SEC24C, SOX4, LIN28B, AGL, CTD-2005D20.1, CACNG4, DCTN5, STRIP1, INPP5F, SLC17A1, ESYT1, HEPH, MYCN, AGO1, FBN3, ELFN1, KCNH6, POGZ, SMIM10L2A, YEATS2, VIL1, CUL7, SPTAN1, NUDT4, PCDHGB1,
TMEM178A, CACNA2D1, RALGPS1, NSD1, ENC1, PDE3B, SLC35D1, DDC, A1CF, ATP2A2, SOX5, TMEM131, CRACD, IVNS1ABP, TCF12, CNTN3, SHROOM2, VWA5B2, RAP1GAP2, APAF1, DBN1, FOXA1, TSC1, HNF4A, PDE9A,
NRXN3, UBTD2, UNC5C, FADS2, FAM184A, FGD6, DOCK7, GSK3B, OR13E1P, ABI2, ZBTB40, ALS2, CLSTN3, YWHAG, ZNF84, LAPTM4B, CERS6, NREP, UBR4, SOX1, PIP4K2B, KIF1B, TGIF2, ALDH18A1, FZD5

Transcription factor: GTF2I (general transcription factor IIi)
